arginine N-methyltransferase activity
Canis lupus familiaris, Gene Ontology annotations

Enables the transfer of a methyl group from S-adenosyl-L-methionine to an amino group of an arginine residue.

Identifier: GO:0016273
Parent terms: is a N-methyltransferase activity; is a S-adenosylmethionine-dependent methyltransferase activity
Child terms with annotated genes: protein-arginine N-methyltransferase activity (14)
Aspect: molecular function
Evidence codes: IEA electronic annotation

Genes annotated directly (1):
- PRMT1 (protein arginine methyltransferase 1): enables, IEA

Further genes annotated to more specific terms (13):
FBXO11, A0A8I3P325, PRMT8, LOC609469, PRMT9, CARM1, METTL23, PRMT7, NDUFAF7, PRMT5, PRMT2, PRMT3, PRMT6
